TG(18:3(6Z,9Z,12Z)/22:4(7Z,10Z,13Z,16Z)/20:4(5Z,8Z,11Z,14Z))
Homo sapiens, Harmonizome dataset HMDB Metabolites of Enzymes

Link: http://www.hmdb.ca/metabolites/HMDB53142
Set type: metabolite
Association: protein-metabolite associations by manual literature curation
Measurement: association by literature curation

Genes (34):
LIPC MGLL CPT1A PLB1 MOGAT2 CD36 MOGAT3 LIPE APOA4 PNLIPRP1 PNPLA3 APOC3 MTTP APOA1 DGAT2 APOE APOA5 SLC27A1 PNLIP CES1 MOGAT1 APOB CPT1B PNLIPRP2 LPL
CETP DGAT1 LIPG LIPF CPT2 P4HB PNPLA4 LIPA CEL
